Gene list: PMC5923376 F2
Species: Homo sapiens
Database: Enrichr library PFOCR Pathways 2023
Study: PMC5923376
Set type: genes read from a pathway figure of a published paper
Resource: https://pfocr.wikipathways.org/

Genes (11):
AMOT, ITCH, LATS1, LATS2, MST1, NEDD4, SAV1, SIAH2, TAFAZZIN, USP9X, YOD1
